Organism: Homo sapiens
Source: Enrichr library ARCHS4 TFs Coexp
Set type: genes whose expression correlates most with the named gene across public RNA-seq samples
Resource: http://amp.pharm.mssm.edu/archs4

Genes (299):
TTC9B, PDE4C, KLHL35, BNIP3P1, HMGB1P8, APOBEC3D, RPS6P20, LRMDA, ODAD3, DISP2, RP11-111M22.2, ISLR2, HNRNPA1P40, GPR82, TMEM239, AL353898.1, SPIRE2, LYRM4, NEDD8, GEMIN6, MTND4P30, EXD1, ZNF286B, GJD2, AC156455.2,
HSD11B1L, ZNF793, PABPC1P11, ZSWIM7, CSTPP1, CERS5, PCDH11Y, MRPS17P1, KIR3DX1, FAM221B, MLLT11, CTC-479C5.11, FBXL18, RP11-515E23.1, TMC7, BNIP3P28, RP5-878I13.1, TIMM13, RIPPLY3, CNTNAP2, VENTXP4, CCDC30, PCDHGA6, LRRC36, C1orf167,
PAFAH1B3, NDN, CATSPER2, ZBTB8B, TMEM105, HAP1, ZNF891, FAM131A, C16orf95, DZANK1, MORN4, ZNF382, ZNF814, RP11-570L14.1, TRMT10B, HERC2P5, TMEM130, CNTNAP3B, TSLIG3C, FAM221A, RP11-366M4.2, SNRPN, FAM161A, INSYN1, CEP89,
PRSS27, AC006461.2, ATCAY, TM2D1, SRGAP3, LGSN, PDCD6IPP2, CTD-2521M24.13, RP11-397E7.1, CHRNA7, CEP112, PCDHA9, MYCBPAP, RP11-231P20.2, SERF1A, AP003068.18, ZNF714, DAAM1, HYPK, INA, AP006285.1, CFAP221, STMN4, ZDHHC15, UBE2Q2P2,
SDHAF4, P2RX5-TAX1BP3, AMD1P4, PDE11A, TPTE2P2, CELF5, HERC2P8, RP11-8P13.1, CTB-63M22.1, PCDHB1, FADS6, CFAP97D1, NICOL1, ZNF99, ZNF774, CACNG8, RP1-296G17.3, NUGGC, AC016712.1, KRT42P, CNIH2, CCNB3P1, AC005281.1, XKR9, MOGAT3,
CYP4F8, UCHL1, AL049794.1, ATP5MGL, OLA1P2, IFT22, RP11-169L17.3, AC083899.1, NME7, AC069154.4, CH17-60O17.11, TEX11, CD200, RPL34P34, RP11-24B13.2, TMPRSS11BNL, MAP6, CRX, TUBB2A, RP5-1198O20.5, CPT1C, ANKS1B, RP11-791G16.2, ZNF26, RP11-153M7.3,
MORN3, SLC14A2, RP11-270M14.1, TRIM73, ZNF785, DPYSL4, JAKMIP2, GDAP1, HCAR1, ZNF674, FER1L5, CEACAM22P, AP006285.2, WIPF3, DDAH2, ZNF665, CXADR, OR7D2, CASP16P, BEND5, IGHVII-44-2D, ZNF738, CFAP74, AL354828.2, GDAP1L1,
NANOG, RPS3AP42, RP11-586D19.1, PLEKHG4B, PTGES3L, KCNG4, ABCD4, GRM6, DDX25, AP000936.1, KIN, PCDHA10, ZNF19, ZNF273, TMEM169, AC110926.4, RP11-1016B18.1, LRRC49, HDDC3, XPNPEP3, ZIC4, SERF1B, PDZD7, ZNF397, GNG4,
USHBP1, ZNF716, BEX2, SRP14, ZNF577, AP4S1, PRR19, FRRS1L, AC073065.3, IPO5P1, CCDC200, ZNF250, ATAT1, TMEM213, MTND1P10, C2orf81, ZFP14, RP11-230C9.1, SUZ12P1, KCTD19, POLR1G, METTL22, RP11-286N22.8, RP1-76C18.1, ZC3H8,
EID2B, SPMIP5, LUC7L, TEX13D, RNFT2, AP1S3, RP1-128O3.6, PCDHGA8, ADGRD2, PAAF1, IZUMO2, PSMD10P2, SPINK9, GTF2IP7, RP11-307A17.2, RP11-2I17.1, ASB18, FSD1, CTC-505O3.1, TMEM266, CFAP92, RP3-499B10.3, MAP1B, RIMS2, SANBR,
MTCO1P25, CA5A, RP5-1000K24.2, ZNF969P, YWHAQP5, LLNLF-187D8.1, LRRC74B, GYG2P1, RP11-296O14.1, TUBAP2, TAF1L, NYAP2, GTF2IRD2, CTD-2521M24.4, LINC02210, EGFL8, BEX1, HMGB1P29, SVOP, KIAA1958, LRRC74BNL, ZNF713, ACOXL, FAAP24, C2orf92,
F2RL3, RP11-229P13.2, ATG10, PKD1L2, SPATS2, RP11-74M13.4, TUBA1A, CYP27C1, HMGB1P39, NPFFR1, SIX3, LCTL, MCF2L2, GDPD1, RP11-26H16.1, DTNB, LRTM1, RP11-473P24.2, RP11-333E13.4, MAS1, FLJ42102, SCN11A, ZBTB8A, RP11-820K3.3

Gene set: ZFR2 human tf ARCHS4 coexpression
